mmu-miR-193b
Mus musculus, Enrichr library TargetScan microRNA 2017

Set type: predicted targets of a microRNA
Resource: http://www.targetscan.org/

Genes (1736):
Gorab, Slc39a1, Phex, Slc25a17, Mllt6, Rab22a, Vsig10, Angpt2, Mlana, Crk, C1ORF50, Efnb3, Rfx2, Apaf1, Hgf, C12ORF73, Nuak1, Igf2r, Rbfox3, Cxcl12, Cog5, Tgm2, Rbak, Stxbp1, Ttc4,
Rprd1a, Ltb4r2, Tmem43, Max, Ift54, Akirin2, Phf13, Tent4a, Adig, Mettl8, Gnaq, Med14, Tmt1a, Kif1b, Sec14l5, KIAA1211, Spred2, Xpo5, Ralgps1, C4ORF48, Slc23a1, SIAH1, Fpgt, Zbtb1, Rfc1,
Exosc2, Arhgap31, Marcksl1, Tns1, Plekha8, Mrpl43, Ing1, Acsf2, Copb1, Rab11b, Tead1, Fbxl22, Septin6, Gsk3b, Il16, Npepps, Clcnkb, Prkce, Plag1, Fam124b, Tmem240, Camta1, Arhgap39, Rspo4, Itpr1,
Stoml3, Slc10a6, Pwwp2a, Ralgapa1, C5ORF63, Abca5, Runx1t1, Alkal2, Pard3, Ska2, Irx2, Ccnt2, Smad5, Ncmap, Gse1, Hacd1, Hmgcs1, Tfdp1, Plec, Tmem216, Gipc2, Il6st, Foxj2, Gbp7, C15ORF62,
Camk2b, Tmem170b, Afap1, Cd1d1, Hycc2, Kif19a, Timm8b, Cmtm6, Timm8a1, Serinc2, Pak5, Cxcl5, Plagl2, Gmcl1, Hemk1, Pmepa1, Tnfrsf4, Tcf4, C1qbp, Arid3b, Rad18, Phc3, Wnt4, Zdhhc18, C4ORF26,
Tyw5, Wdr45b, Tgfbr3, Krt39, Ssh2, Naip1, Ppp2r2c, Cilk1, CCL16, Cpne3, Megf11, Smad9, Rhag, Ccdc170, Lpp, KIAA0895, Irf2bp2, Calcrl, Mpp7, SLCO1A2, Tomm70a, Isca1, Angel2, Foxp1, Slc9a9,
Adamts17, Ankfy1, Ctif, Erln, Rph3al, Tmem9, Wdr82, Angptl1, Mob4, Zmiz2, Gfpt1, Cnn3, Foxd2, Npas4, Ca2, Tbc1d24, Ppargc1a, Ube2ql1, B4galnt1, Kat2b, Slc25a30, Mllt11, Prkd2, Slc35a5, Arhgap44,
Rrp15, Ppif, Pik3ip1, Adap1, Ap5m1, Fgf23, Pcgf3, Tmem167, Ak2, Bcl10, Pbrm1, Ski, Ipo9, Epn3, Mturn, Mast3, Zfp91, Rgs16, Tollip, Nrsn1, Ccdc28a, Pgap3, Zc3h12c, C6ORF106, Grm6,
Ccdc191, Arel1, Bltp3a, Gxylt1, Fbxo44, Psmd11, Nudt16, Ptgs1, Usp9x, Arrdc4, Srsf7, Spata33, Npy2r, Med22, Zc3h4, Klf3, Zfx, ZNF324B, St3gal1, Hook3, Flrt2, Lrrtm2, Fam13a, Baz2a, Rab3gap2,
Nkain4, Cyp27a1, Pdpn, Rnf103, Pold3, Ptpn14, Osbpl1a, Triobp, C11ORF91, Gls2, Cd99l2, Mtpn, Tmem120b, Angpt1, Syt12, C1ORF122, Rbms1, ZFY, Bbs12, Rnf169, Eif2ak1, Plet1, Timp2, Heca, Csnk1g1,
Prkacb, Fcgr2b, Nup160, Gm40318, Nova1, Cxcr5, Stx6, Tatdn2, Thap1, Hcn3, Itpripl2, Mtss2, Gtf3c4, Mobp, Pabpc1l2a, Med6, Ssx2ip, Zfp661, Rnd2, Prdm16, Golph3l, Cdhr1, Synj1, Kif21b, Hoxc9,
Tubb1, Zfp385b, Rd3, Ss18, Ubxn4, Ap2b1, Tmem132b, N4bp3, Luc7l3, Jam3, Txn2, Mthfr, Cox10, Poldip2, Flvcr2, Rnf182, Abcc4, Snx18, St3gal4, Abl2, Tmem62, Avpi1, Mgrn1, Tmem135, Tada3,
Tafa2, Nsd1, Gpr146, Fbxo46, Appbp2, Uhmk1, C6ORF223, Gpr82, Nrg3, Dusp26, Sytl5, Rnf150, Gpr173, Sox6, Stk32c, Tchp, Hcn4, Asap1, Cacfd1, Slc9a5, Ip6k2, Ston1, Fndc3a, CHRFAM7A, Rapgef4,
Bud13, Thsd7a, Arhgap26, Sfxn5, Ankef1, ZNF324, Fchsd2, Arid5b, Mxd4, Smad4, Chmp6, Fzd3, Myocd, Kcnh1, Cdc42ep2, Atat1, Hdgfl1, Hey1, Pten, Tep1, Itprip, Niban1, Ugp2, Agpat5, Marf1, Osbpl7,
Gucd1, Osmr, Hoxd13, Nkain2, Dpf3, Glrx, Sesn2, Clspn, Tlcd3b, CXORF40A, Cdv3, Gpx8, Klhdc8b, Gckr, Tslp, Trappc10, Myadml2, Dkk2, Peds1, Scamp5, POM121C, Smim7, Klf6, Rab14, Mpi,
Hunk, Unc5b, Socs6, Map3k7cl, Gpat4, Tab2, Dennd1b, Maf1, Aqp5, Specc1l, Tmem41b, Lgi2, Rho, Calcb, Arhgap32, Srebf2, Mbp, Clxn, Coq5, Celsr2, Gnb1l, Mb21d2, Lrp12, Egr3, Arhgef12,
Aass, DCANP1, Tada2b, Elfn2, Mmp19, Rnd3, Epha4, Lcn12, Gsdmc, Snrpd3, Spsb4, Ube2r2, Syt9, Pdlim5, Dcaf10, Adgrf2, Dcaf17, Slc38a1, Lamc2, Rnft2, Zhx1, Atg13, Cpm, Pag1, Pappa, Sgsm1,
Nyap1, Nfasc, Flg2, Anapc13, Ccnd3, Fam76b, Mthfd1, Osbpl3, Tmprss13, Otud7b, Ostm1, Zbtb21, St6gal1, Vcl, Mapk14, Prkci, Rrad, Jade1, Apln, TRIM6-TRIM34, Pdzrn3, Phospho1, Klhdc7a, Snx13, Setd7,
Zzef1, Epb41l5, Sp1, Apof, Csgalnact2, Hdlbp, Asb1, Bicd2, Kbtbd6, Kcnj2, Igf2bp3, ARPC4-TTLL3, Tln2, Tox, Mims2, Tusc2, Syt16, Atp5pb, Galnt2, Abca1, Pcdh17, Il6ra, Tmem42, Adcy9, Tk2,
Mtcl3, Ppp1r16b, Arhgap24, Alpk3, Hadha, Senp5, Dok6, Nipsnap3a, Scamp4, Rbfox1, KIAA1522, Plin1, Wscd2, Chrna7, Fam163a, Dapk1, Kif3b, Pde6d, Gabpa, Arc, Luzp1, En2, Ptprg, Ror1, Rora, Bmp7,
Mul1, Ccdc134, Gjb1, Wbp1l, Nufip2, Asah1, Rab31, Bag4, Qki, Gtf2e1, Ifnlr1, Psmc1, Nat10, Ino80, Kit, Gpr12, Diras2, Ostc, Dnaja4, Jrk, Myo3b, Ace, Rab35, Plxna4, Sorcs1,
Bahcc1, Pax3, Wnt5a, Mtus1, Pdgfb, Ptpre, Stat5b, Tmc1, Dnajc16, Ccr3, Fam117b, Dnaja1, Rtn4rl1, Evi5l, Ankle2, Notch1, Parl, Rufy2, Il1rap, Fnbp1, Atp10b, Foxj3, E2f3, Slc6a3, Vgll4,
Nxph3, Wnt2, Fbxw11, Padi2, Tor1aip1, Atf3, Plxnd1, Bend4, Prr14l, Kcne5, Reep1, Vipas39, Calb1, Lif, Osbpl5, Ppm1f, Lpar1, C2ORF73, Tom1l2, Dnajc5, Bckdhb, Dgke, Cyld, Pcsk6, Man1a2,
Crtac1, Lypla2, Tdrkh, Jmjd4, Mgat5b, Lrrc14, Enah, Lhfpl2, Cdc42se2, Sgcd, Atp11b, Ak3, Ceacam1, Mical3, Atp1b2, Epn2, Rapgef5, Sdr42e1, Eif3b, Golgb1, Lrrc23, Ctns, Gpr3, Tfdp2, Pabpc4l,
Txnl1, Usp8, Cfap263, Zranb2, Asph, Nphp4, Ino80d, Hes2, Polr2f, Zc3h11a, Frmd6, Pard6b, Cldn4, Anapc2, Sigmar1, Sestd1, Chtf8, Cd86, Tlcd3a, Cygb, Cables1, Srrm4, Abcf2, Nav3, C9ORF47,
Ankrd39, Sos2, Crtc2, Sgtb, Ksr2, Rc3h1, Lmo3, Fads2, Ppp1r14c, Rnf43, Ammecr1l, Hlcs, Hadh, Plek, Numb, Kcnj9, Zscan26, Tnrc6c, Mamstr, Aak1, Ppp2r1b, Dis3, Pdpk1, Slc4a3, Clcc1,
Heatr1, Twf1, Grik3, Crebrf, Lancl1, Sox5, Slc24a2, Cnksr3, Borcs7, Rnaseh2c, Trmt2a, Trim44, Gcnt1, Per2, Kxd1, Slc37a1, C18ORF54, Gria3, Dnajb5, Mtarc1, Son, Ythdf3, Wdr59, Atp1a2, Vps33b,
Trim34a, Lzts3, Gba2, Ttc17, Gcc2, Map2, Ankzf1, Fbxl18, Nsun2, Slc4a4, Fmn1, Brd3, Ntn1, Syt11, Dtl, Wdfy3, Klhl15, Fndc3b, Kctd15, Dmxl2, Tmem215, Rnf222, Slc5a1, Nudt4, Arhgap19,
Frem1, Phox2a, C1ORF21, Spred1, Kcnt1, Rasd1, Gria4, Vrtn, Gfm2, Ush1g, Wdr7, Dram1, Gigyf2, Ubox5, Tmcc2, Cybrd1, Bcl2l2, LINC01600, Uvrag, Mesd, Dlgap2, Ncan, Cbl, Ppfia4, Eln,
Zdhhc3, ADSS, Igsf1, Carf, Mapkap1, Gabre, Dzip1, Pggt1b, Zbtb43, Stk35, Lratd1, Mbnl3, Cend1, Eif4e3, Rell1, Ddit4l, Cdkl2, Diaph1, Zfyve26, Nodal, Sohlh1, Stmn1, Nalf1, Atp6v0a2, Ccdc68,
Spryd4, SMR3B, ZNF671, Plxnc1, Gfod1, Galnt16, Inhba, Alpl, Trerf1, Dclk1, Mycn, Kmt5b, Pard6g, Grb7, Dnajc21, Maoa, Slc35f3, Golga3, Dtx4, Ldlrad2, Reck, Susd6, Tbc1d5, Ptpn13, Il10,
Sdc3, Eya1, Asb6, Phlda3, Arl4c, Stxbp5, Irf2bpl, Etv5, Lrp2, Trim5, Armc7, Ehf, Opa3, Nek8, Lgr4, Vangl1, Chst9, Impact, Fmnl3, Rbm20, Slc36a1, Gpm6a, Crtc3, Hap1, Synpo,
Iho1, Dixdc1, Znrf1, Marveld1, Mmel1, Prkg1, Cnst, Rftn2, C3ORF58, Rab27a, Fam229b, Slc39a5, Map1lc3a, Synpo2, Medag, Sh3gl2, Rabl3, Spata7, Emcn, Astn1, Ubp1, Ptpn1, Stx16, Ypel2, Pde4dip,
Pafah1b2, Timm13, Neurl1a, Hipk4, Ccr7, Mgat3, Usp13, Lamp2, Gmeb2, C5ORF22, Col4a3, Adcy7, Lrp3, Cbfb, Prph2, Tmem165, Lynx1, Rimkla, Jade2, Tfap2b, Enox2, POC1B-GALNT4, Ehbp1l1, Atxn7, Srsf10,
Tmem86a, Kcnc4, Dnajb7, Cnnm1, Mrpl4, Cp, Col18a1, Tmprss2, Faf2, Zfp784, Slc39a7, Mab21l3, Phip, Ric3, Sema7a, Cdip1, Tmem125, Cep128, Pias3, Gpc6, Slc6a7, Pcbp4, Cab39, Otud3, Lamc1,
Tcof1, Socs3, Arhgef9, Casz1, Il21r, Rims3, Arid5a, Smarcd2, Pikfyve, Ilf3, Gbp4, Calu, Arnt2, Gja3, Insl6, St7l, Nr2c2, Col19a1, Pibf1, Cyb561d1, Prkca, Actr5, Tnfsf15, Npr3, Steap2,
Adat2, Dnal1, Vps37b, Rrp1b, Spidr, Gpx7, Kcnq5, C1qtnf6, Trps1, Itih4, Zc3h14, Zfp212, Dvl2, Tbx19, Ypel5, Dennd10, Septin8, C17ORF102, Wipf2, Cux1, Mis18a, Sh3bp4, Washc4, Gramd4, Aco1,
Dusp7, Hyou1, Phf14, Cacng2, Eid2, Eeig2, Loxl4, Etv1, Olig3, Celf5, Btrc, Heyl, Suclg1, TCN1, Tm9sf3, Tmcc1, Smad3, Gcc1, Edc4, Gripap1, Tjp1, CCDC169-SOHLH2, Dnmt3a, Vmo1, UTP14C,
Vash2, Ppp2r5c, Zfp706, Fkrp, Strn, Kdm7a, Kcna6, Scyl3, Zxdc, Srsf6, Polr1b, Dnajc13, Cd164l2, Pde4d, Magt1, Wdr43, Pdap1, Smoc2, Taok1, Pafah1b1, Zfp287, C20ORF202, Nin, Ets1, 6430548M08Rik,
Ttbk1, Slc44a2, Ddr2, Smim3, Rhot2, Rft1, Qpctl, Maml1, Faim2, Dab2ip, Galr1, Wnk1, Tgm4, Grem1, Ap2m1, Golga1, Phka1, Ppp1r17, Rai1, Git2, Gprc5b, Rab3b, Cdk19, Mylk4, Pex26,
Smap1, Lmod1, Samd12, Acvr2b, Tanc2, Ccpg1, Smc1b, Fzd5, Tmem185b, Ppara, Rab6b, Ppp2r5a, ZNF282, Nfatc3, Cyp2s1, Btbd3, Pknox1, Ap1s2, Kmt2a, Mypn, Dcun1d3, H2ax, Itgb1bp1, Otud6b, Phf6,
Aif1l, Tmed7, Grin2a, Smim15, Mtf1, Pigh, Sbf2, Tnfsf4, Exoc2, Nup42, Sh3d19, Stxbp4, Arhgap17, Ehd1, Ido2, Fkbp5, Caprin1, Pcsk2, Atg7, Krt81, Ndrg4, Slamf8, Echdc1, Rhobtb2, Rab3il1,
Myl1, Ptpro, Rcc2, Tspyl5, Ppat, Slc38a4, Slc39a14, Cdc25a, B4galt4, Gtpbp1, Btbd18, Kcnma1, Kras, Sphk2, Nrip1, Pcdh15, Sim1, Gpc1, Dnajb9, Def8, Fam131c, Kat5, Slc30a7, Cdk9, Lum,
Six4, Klhl18, Thumpd3, Mras, Lsamp, Slc6a20b, Aqp4, Limch1, Rusc1, Daam2, Zfp14, Nedd9, Caskin2, Slc2a5, Crkl, Ubn1, Nkiras2, Ntrk2, Cers1, Zyx, Ptcd2, H6pd, Bricd5, Pak4, Lig4,
C7ORF65, Kcnj10, Xkr8, Slc6a6, Ubl4b, Bdkrb2, Sh2b3, Atmin, Pick1, Ank3, Gpank1, Pde10a, Tkfc, Brap, Dag1, ZNF483, Lime1, Spint1, Cct2, Med9, Caln1, Ccdc12, Jcad, Arpc5, Bloc1s2,
Ddx6, Dip2b, Wdr48, Aplf, Olfml3, Acer3, Gjc1, Tal1, Mmp14, Unc5c, Bmpr1a, Rapgef3, Kbtbd3, Stard9, Hhla1, Scube1, Sptb, Nanos2, Fli1, Fam124a, Xrn1, Esrrg, C16ORF90, Slc1a2, Tab3,
Slc22a23, Sema5b, Nr2e3, Col4a6, Mdga1, Crim1, Mapk10, Simc1, Adar, Psmf1, Dctd, Champ1, Klhl14, Fam170a, Rab37, Hoxa7, Smyd1, Fgfr1op2, Ipmk, C2ORF68, Paip2b, Trak2, Tmem68, Ubxn10, Lrp8,
Tspan18, Adgrd1, Zmat3, Zic3, Gtf3c2, Brwd3, Abcb8, Slc29a4, Mpzl2, Islr, Anapc16, Hbp1, Zswim5, Rgl1, Syt14, Tmed3, Scnn1a, Polr1f, Fam76a, Foxk1, Syt15, Stx5a, Scn2b, Slc25a22, Eogt,
Hmga1, Pom121, Pyroxd1, Adcyap1r1, Kif1a, Lonrf2, Egln2, Adamtsl3, Kctd5, Nt5dc3, Tnni1, Rabep2, Tulp4, Tmem181a, Nckap5, Slc12a5, Syt1, Igf1r, Ehmt1, St3gal3, Spock1, Adam11, Gsap, Stn1, Mnt,
Asb13, Slc35b2, Ing5, Bnc2, Adra2b, Etv6, Smad2, Dnhd1, Fam217b, Cggbp1, Cib1, Hras, Clcnka, Tle3, Plekho2, Mbtd1, A1cf, Rap1gap2, D630045J12Rik, Vps53, Slc36a2, Mcl1, Dcaf1, Fhip2b, Lrrc58,
Arfgef2, Slc1a4, Tril, Tcf21, Ccdc97, Ptprf, Rbfox2, Sbk1, Pdpr, Mboat7, C11ORF95, Pnma8b, Zfp322a, Plekhh1, Nrip3, Fgf17, Snx27, Crtap, Mkln1, Kcnip3, Dcaf7, Tmem200a, Lrrc8a, Mrtfb, Csnk1e,
Irag1, Mmp24, Cenpo, Zbtb11, Samtor, Zc3hav1, Nudcd3, Tbc1d22b, Stx3, C5ORF24, Tia1, Chst3, Snx30, Zfp346, Hdac9, Rps6ka3, Maea, Aar2, Sys1, Amfr, Plbd2, Heg1, Adra1a, Taok2, Spata13,
Bmp1, Erbb4, Cdk6, Csmd1, Slc38a9, Mnmip1, Dlg1, Pla2g2f, Sema4f, Gprin2, Gca, Zfp365, Csrnp1, KIAA0754, Wdr26, Plau, Kcnk5, Wasf3, Abca2, Naaladl2, C11ORF58, Arsb, Edem1, Pgm2l1, pc,
Lpcat1, Tmed9, Rsf1, Ado, Nisch, Trp53inp1, Pnma1, Rps6ka2, Tspan33, Glis3, Flrt3, Ppp1r10, Tspan11, Jmy, Ank1, Akap13, Cep89, Zbtb6, Fgf1, Mmd2, Cadm1, C1galt1, Scrt1, Ranbp10, Tcaim,
Atl2, Txnrd1, Sf3b3, Ttll3, Tmem100, Mex3a, Tlk2, Fam89b, Larp4, Galnt7, Emc4, Armc1, Cep95, Uba6, Maneal, Jup, Prkg2, Pla2g15, Vash1, Fam219b, Gda, Fstl4, C6ORF89, Tsga10, Sertad2,
Tet3, Klhl2, Itgb3, Dbp, Ncs1, Shisa3, Limd2, Hspa13, Dennd5b, Tmem185a, Csdc2, Pld1, Ncam2, Tspan15, Gigyf1, C17ORF107, Zfp704, Tmf1, Sv2b, Urgcp, Lhx3, Ism2, Sohlh2, Prr18, Map3k2,
Nedd4l, Pus7l, Lnx2, Ppm1e, Brpf1, Crhr2, Ttn, Rsph4a, B3glct, Slc29a3, Srgap1, Il17rd, Cops7a, Scube2, Ankrd13a, Vcpip1, Alox5, Clcn4, Grb10, Csrnp3, Gdpd1, Fat4, Fhdc1, Napepld, Tmem134,
Csnk1g3, Fbxl7, Vsir, Akt2, Tmem121b, Fgf2, Tmem201, Krt12, Dvl3, Iqsec3, Cnbp, Man1b1, Hnrnpul2, Ldoc1, Zmym6, Mmp16, Dcaf8, Cytl1, Slc27a4, Tbl1xr1, Plxdc1, Sh3pxd2a, Cebpe, Acvr2a, Arl11,
Txlna, Gpr26, Thsd4, Grm2, Kalrn, Tecpr2, Amd1, Cdon, Srsf2, Papolg, Ywhaz, Mycbp, Chic1, Adamts15, Dbx2, Rassf5, Glyctk, Hipk2, Ube2k, Ptk2b, Cd300lg, Ezh1, Tial1, Mlst8, Nags,
Nedd4, Itpkc, Zbtb5, Cass4, Usf2, Pde4b, Naif1, Greb1, Ptprd, Gdap2, Ctdspl2, Bace2, Ap5z1, Dars2, Cntnap2, Clcf1, B4galt5, Cep170b, Gdap1, Tnrc6b, Scube3, Chdh, Ppp1r18, Stx1a, Kif23,
Llgl1, ZNF3, Xiap, Rnf34, Me3, Cst9, Insr, N4bp1, Helz, Myo5a, Dhx35, Sh3pxd2b, Lrrc57, Tcta, Vapb, Klhl29, Pgs1, Fam219a, Paqr7, Traf6, Pdyn, Rnf20, Ppdpf, Arhgap28, Ocln,
Mgll, Hoxa11, Rassf1, Zw10, Zcchc24, Grwd1, Sec22c, C17ORF67, Nlgn1, Ypel1, Spats2l, Tent4b, Dnajb2, Epha8, Cds2, Otof, Arhgef3, Pbx1, Map3k3, Mapre1, Cog3, Clhc1, Iqce, Slc9a1, Mark2,
Sim2, Bach2, C6ORF222, Cbx7, Atxn10, Slc25a38, Tlk1, Pak3, Phf8, Kifc3, Dmrt3, Ednrb, Zfp655, Pycr3, Plekhm3, Stum, Islr2, She, Hprt1, Ap2a1, Mapk8ip3, Arl2bp, Dip2c, Cavin2, Tbcel,
Cnot6, Tab1, Mapt, Faxc, Atxn3, Gpam, Camk2n2, Pgap1, Kctd3, Sema4d, Strbp, Raver1, Mrgprf, Unc45b, Lpgat1, Tmem260, Epb41l4b, Dnm1l, Arrb1, Ttyh3, Rbmx, Ascc3, Pla2r1, Shpk, Fxn,
Hmgcs2, Elavl3, Pabpc1l2b, Pla2g4e, Slco2a1, Tmod1, Hoxc6, Cd47, Dnajc7, Papola, Nanos1, Mecp2, Rbm15b, Cyp19a1, Tsc1, Smr3a, Trib2, ZNF438, Ppp1r9a, Hmgcr, Itga11, Gpr85, Efna5, Nell2, Padi6,
Foxp4, Ssh1, Cdk17, C4ORF19, Slc30a8, Arl14ep, Pecam1, Pxylp1, Cnp, Dyrk1a, Dnajc30, Cyp26b1, Rnf170, C6ORF47, Nsl1, Zfp24, Lactb2, Rtl9, Fndc5, Klhl25, Tgfa, Alcam, Cxcl14, Map6, Knstrn,
Bag5, Riok2, Slc43a2, Atxn1l, Ankrd50, Extl3, St6galnac3, Dele1, Pdcd2, Igf2bp1, Riox2, Cdc50a, Setd5, Tle5, Mtdh, E2f6, Ank, Oxsr1, Ptgis, Ghsr, KIAA0408, Fgd5, Tgfb2, Calm1, C21ORF91,
Gen1, Rabif, Dpy19l3, Mtmr9, Ascl2, Pik3r5, Myo1d, Dzip3, Pum1, Foxn1, Ptprt, Ago3, Gdf11, C16ORF52, Tnnt2, Erlin2, Igfbp5, Zhx3, Slc6a17, Vwa5b2, Adgrg5, C10ORF107, Canx, Drc11, Hpgd,
Itpk1, Zdhhc8, Rgmb, Galnt4, Smim12, Kcnh8, Tbc1d9, Slc7a2, Nacc2, Endov, Dio2, Ahi1, Unc80, C1ORF198, Tmem183a, Usp31, Golga7b, ZNF449, Chrm1, Otub2, Mob1b, Nle1, Prr3, Chd2, Dcun1d2,
Pgrmc2, Kcnq2, Prpf40b, Fmod, Plpp2, C20ORF194, Slmap, Alkbh5
